Organism: Homo sapiens
Source: miEAA, miRandola mature

microRNAs (17):
- hsa-miR-188-5p
- hsa-miR-138-1-3p
- hsa-miR-24-3p
- hsa-miR-760
- hsa-miR-375-3p
- hsa-miR-106a-5p
- hsa-miR-135a-3p
- hsa-miR-105-5p
- hsa-miR-135a-5p
- hsa-let-7g-5p
- hsa-miR-193b-3p
- hsa-miR-625-3p
- hsa-miR-17-5p
- hsa-miR-877-5p
- hsa-miR-372-3p
- hsa-miR-489-3p
- hsa-miR-223-3p

microRNA set: HDL
